# dendritic

Organism: Homo sapiens
Source: Harmonizome dataset GeneRIF Biological Term Annotations
Set type: biological term
Association: gene-biological term associations from literature-supported statements describing functions of genes
Measurement: association by literature curation

Genes (676):
ABCB1, ABCB11, ABCC1, ABL1, ADA, ADAM10, ADAM17, ADGRE5, ADIPOQ, ADORA1, ADORA2A, ADORA2B, AFP, AGER, AHR, AICDA, AIMP1, AIRE, AKAP5, AKT1, AKT2, ANPEP, ANXA5, AP3D1, APOB,
APOBEC3F, APOBEC3G, APOE, APOH, APP, AREG, ARF6, ARHGAP32, ARHGEF25, ARHGEF5, ARRB2, ASCL4, ATG16L1, B2M, BAK1, BCL2, BCL2A1, BCL2L1, BCL2L11, BCL6, BCYRN1, BDNF, BIRC5, BLNK, BMP4,
BMP7, BPI, BRAF, BST2, BTK, BTN2A1, C1QA, C1QB, C1QBP, C1QC, C3, C3AR1, C4BPB, C5AR1, CALB2, CALR, CAMP, CASP8, CCL11, CCL17, CCL18, CCL19, CCL2, CCL20, CCL21,
CCL22, CCL3, CCL5, CCR1, CCR10, CCR2, CCR3, CCR4, CCR5, CCR6, CCR7, CCRL2, CD14, CD180, CD1A, CD1B, CD1C, CD1D, CD1E, CD2, CD200, CD200R1, CD207, CD209, CD24,
CD27, CD274, CD276, CD28, CD2AP, CD300E, CD300LF, CD320, CD33, CD36, CD38, CD4, CD40, CD40LG, CD44, CD46, CD47, CD63, CD70, CD74, CD80, CD83, CD86, CD8A, CD99,
CDC42, CDK5, CDKL5, CDKN1B, CDKN2A, CEACAM5, CEL, CFLAR, CGAS, CH25H, CHI3L1, CHN1, CIITA, CKLF, CLASP2, CLDN1, CLEC12A, CLEC2D, CLEC4A, CLEC4C, CLEC4M, CLEC7A, CLEC9A, CLECL1, CLIP1,
CLU, CMKLR1, CNOT1, CNR1, CNR2, CPEB1, CR2, CRH, CRP, CSAG2, CSF1, CSF1R, CSF2, CSF2RA, CSF3, CSK, CSPG4, CST7, CTAG1B, CTLA4, CTNNB1, CTSD, CTSE, CTSG, CTSK,
CTSL, CTSS, CXCL1, CXCL10, CXCL12, CXCL13, CXCL14, CXCL16, CXCL17, CXCL3, CXCL5, CXCL8, CXCR3, CXCR4, CXCR5, CYBB, CYP24A1, CYP27B1, CYTH1, CYTIP, DAB1, DCANP1, DCSTAMP, DDIT3, DEFA1,
DEFA3, DEFB1, DEFB103A, DEFB103B, DEFB4A, DHRS2, DHX36, DHX9, DIAPH2, DISC1, DOCK7, DPYSL2, DRD1, DRD2, E2F1, EDN1, EDNRA, EDNRB, EFNB1, EGFR, EHF, EIF4A3, ELANE, ERBB2, F13A1,
F2, F2RL1, F3, F8, FAAH, FAS, FASLG, FCAR, FCER1A, FCER1G, FCER2, FCGR1A, FCGR2A, FCGR2B, FCGR3A, FCGR3B, FCGRT, FGD4, FHL2, FLNA, FLT1, FLT3LG, FLT4, FMR1, FN1,
FOS, FOXO3, FOXP3, FPR1, FPR3, FSCN1, FTH1, FUT3, GAS6, GATA2, GCNT1, GDF15, GNAI1, GNLY, GP2, GPBAR1, GPNMB, GRIN2B, GRM1, GSK3A, GSK3B, GUCY1B1, GZMB, HAVCR1, HAVCR2,
HBEGF, HEBP1, HGF, HIF1A, HLA-A, HLA-B, HLA-DMB, HLA-DRB1, HLA-E, HLA-G, HMGB1, HMOX1, HPSE, HRH1, HRH2, HRH4, HSP90B1, HSPA14, HSPA4, HSPA8, HSPB1, HSPD1, HYOU1, ICAM1, ICAM3,
ICAM5, ICOS, ID2, ID3, IDO1, IFIH1, IFIT3, IFN1@, IFNA1, IFNA2, IFNAR1, IFNAR2, IFNB1, IFNG, IFNK, IFNL1, IFNL2, IFNL3, IFNLR1, IGF1, IGSF8, IKBKB, IKBKG, IL10, IL12A,
IL12B, IL13, IL15, IL15RA, IL16, IL17A, IL18, IL18R1, IL1B, IL2, IL21, IL21R, IL22, IL23A, IL27, IL2RA, IL3, IL31, IL32, IL33R, IL36R, IL3RA, IL4, IL6, IL6ST,
IL7R, INHBA, INPP5D, IRAK1, IRAK4, IRF1, IRF3, IRF4, IRF5, IRF7, IRF8, ISG15, ITGAE, ITGAL, ITGAM, ITGAV, ITGAX, ITGB2, ITGB8, ITSN2, JAG1, JAG2, JAK1, JUN, KALRN,
KCNA3, KCNA5, KCNJ4, KIF1B, KIR2DS1, KIT, KLK11, KLRC1, KLRD1, KLRK1, KNG1, L1CAM, LAG3, LAMP3, LEP, LGALS1, LGMN, LILRA4, LILRB1, LILRB2, LILRB3, LILRB4, LIMK1, LNPEP, LRFN2,
LRP1, LRP8, LSP1, LST1, LTBP1, LTF, LURAP1, LY75, MAFB, MAGEA1, MAGEA3, MAP2, MAP3K14, MAP3K8, MAP6, MAPK1, MAPK14, MAPK3, MAPK7, MAPT, MAVS, MBL2, MCL1, MECP2, MERTK,
MICA, MICB, MIF, MIR125B1, MIR126, MIR134, MIR146A, MIR155, MIR181A2, MIR203A, MIR21, MIR23A, MIR27A, MIR29C, MIR34A, MIRLET7I, MLANA, MMP2, MMP9, MRC1, MRC2, MSR1, MTOR, MUC1, MX1,
MYC, MYD88, MYO10, NAT1, NCAM1, NCR3, NF1, NFATC4, NFE2L2, NFKB1, NFKB2, NFKBIA, NGDN, NGFR, NLRP3, NOD1, NOD2, NOS1, NOTCH1, NPM1, NPPA, NPR1, NR1H3, NR3C1, NRP2,
NTS, NUMB, OLR1, OPHN1, ORAI1, OSCAR, OSM, OTOF, P2RX7, P2RY14, PAEP, PAFAH1B1, PARN, PCDH11X, PDCD1, PDCD1LG2, PDPN, PEBP1, PECAM1, PIK3CB, PIK3CG, PINK1, PLA2G10, PLAUR, PLCG2,
PLG, PPARG, PPP1R9B, PRDM1, PRKACA, PRKCB, PRKCD, PRKCE, PRKCZ, PRKD1, PRKG1, PRL, PRNP, PROM1, PSEN1, PSMB11, PTGDS, PTGER1, PTGER2, PTGER3, PTGER4, PTGS2, PTHLH, PTPN6, PTPRC,
RAC1, RAPGEF3, RARRES2, RASSF5, RCAN1, RELA, RELB, RELN, REM2, RETN, RETNLB, RHOA, RIGI, RNASE1, RNASE2, RNF123, ROBO1, RORC, RUNX3, RXRA, RYR1, S100A1, S1PR1, SAMHD1, SCARB1,
SCARF1, SCD, SCN9A, SDC4, SELL, SELPLG, SEMA3A, SEMA4A, SERPINA1, SERPINB9, SFTPA1, SFTPD, SHANK1, SHC1, SIGLEC1, SIGLEC9, SIRT1, SKAP1, SLAMF1, SLC12A5, SLC2A1, SLC6A4, SLC7A11, SLIT2, SMAD7,
SMPD1, SNCG, SOCS1, SOCS2, SOCS3, SPARC, SPI1, SPIB, SPP1, SPTBN2, SRGAP2, SS18L1, SSH1, SST, ST3GAL1, STAT1, STAT3, STIM1, STX16, STX4, SYCP1, SYK, SYNPO, TAP1, TAP2,
TARDBP, TARP, TBX21, TCF4, TCL1A, TENT2, TERT, TET2, TFAM, TFRC, TGFB1, TGFB2, TGFBI, TGFBR2, TGFBRAP1, THBD, TICAM1, TIGIT, TIMD4, TIMP1, TLR1, TLR10, TLR2, TLR3, TLR4,
TLR5, TLR7, TLR8, TLR9, TMEM106B, TMUB1, TNF, TNFAIP2, TNFAIP3, TNFRSF11A, TNFRSF17, TNFRSF1A, TNFRSF1B, TNFRSF4, TNFRSF6B, TNFRSF9, TNFSF10, TNFSF11, TNFSF13B, TNFSF18, TNFSF4, TNFSF9, TPH1, TRAK1, TRAK2,
TRB, TRD, TREM1, TRG, TSC1, TSC2, TSLP, TSN, TSPAN7, TYROBP, ULBP1, ULBP3, VCP, VDR, VEGFA, VEGFC, VENTX, VTCN1, VWF, WAS, WASF1, WFDC21P, WNT5A, XCL1, XCR1,
ZFP36
